Organism: Sus scrofa
Source: miEAA, miRBase Seed family mature

microRNAs (3):
ssc-miR-9-2, ssc-miR-9-1, ssc-miR-9

microRNA set: CUUUGGU
